Organism: Homo sapiens
Source: miEAA, miRPathDB Reactome mature

microRNAs (2):
hsa-miR-96-5p hsa-miR-21-5p

microRNA set: CLEC7A/inflammasome pathway
